PLACENTA (BULK)
Homo sapiens, Enrichr library ARCHS4 Tissues

Set type: genes most highly and specifically expressed in a cell line or tissue across uniformly processed public RNA-seq samples
Resource: http://amp.pharm.mssm.edu/archs4

Genes (2315):
A2M, AADACL2, AADACL3, ABCA1, ABCA12, ABCG2, ABHD17C, ABL1, ABLIM3, ACADVL, ACER2, ACER3, ACKR2, ACP3, ACR, ACSL4, ACSM4, ACSM5P1, ACSS1, ACTA2, ACTG2, ACTN4, ACVR2B, ACVRL1, ADAD1,
ADAM12, ADAM19, ADAM20, ADAM21P1, ADAMTS1, ADAMTS18, ADAMTS19, ADAMTS3, ADAMTS5, ADAMTS6, ADAMTSL4, ADAP2, ADCY6, ADCY7, ADCY9, ADGRA3, ADGRF4, ADGRF5, ADGRG6, ADGRL2, ADGRL3, ADGRL4, ADHFE1, ADIRF, ADM,
ADRB1, AFAP1L1, AFDN, AFF1, AFF2, AFF4, AGAP1, AGAP13P, AGFG1, AGO2, AGTR1, AHCY, AHCYP5, AHNAK, AHR, AHSP, AIF1L, AKAP12, AKAP13, AKAP4, AKIRIN1P2, AKNAD1, AKR1B10P1, AKR1C8, AKT3,
AKTIP, ALAS2, ALDH1A3, ALDH3B2, ALG10, ALG1L7P, ALG3P1, ALOX5, ALPG, ALPI, ALPK3, ALPP, AMBRA1, AMD1, AMFR, AMOT, AMOTL1, ANGPT2, ANGPTL1, ANGPTL4, ANK3, ANKFN1, ANKRD20A17P, ANKRD20A9P, ANKRD27,
ANKRD30A, ANKRD33, ANKRD50, ANKRD52, ANKRD62P1, ANO1, ANO2, ANO6, ANP32CP, ANTXR1, ANTXRL, ANXA1, ANXA4, ANXA6, ANXA8, ANXA8L1, AOC1, AP1G1, AP1M2, AP3B1, AP3D1, AP5B1, APLN, APLNR, APOD,
APP, AQP2, AQP3, AREG, AREL1, ARF4P1, ARFGEF1, ARFGEF2, ARHGAP17, ARHGAP21, ARHGAP23, ARHGAP26, ARHGAP29, ARHGAP42, ARHGAP42P2, ARHGAP5, ARHGEF11, ARHGEF12, ARHGEF16, ARHGEF17, ARHGEF35, ARHGEF37, ARHGEF5, ARID3A, ARID5B,
ARL6IP1P2, ARMS2, ARSLP1, ART2P, ASAP1, ASCC3, ASCL5, ASH2LP1, ASNSP3, ASS1P7, ASXL2, ASXL3, ATE1OSP, ATF3, ATG9A, ATG9B, ATP10D, ATP11A, ATP13A2, ATP13A3, ATP1A1, ATP1B3P1, ATP2B4, ATP4B, ATP5MC2P1,
ATP6V1B1, ATP6V1C2, ATP6V1E1P1, ATXN1, ATXN1L, ATXN3L, ATXN7, AZIN1, B3GNT3, B4GALT1, BACE2, BACH1, BAGE2, BAZ2A, BBOX1, BCAR1, BCAR3, BCL2, BCL6B, BCL9L, BCORL1, BCR, BDP1P, BGN, BIRC6,
BIRC7, BLID, BLTP1, BLTP2, BLTP3A, BMAL2, BMP1, BMP2KL, BMP4, BMP5, BMPR1AP1, BMPR2, BMS1P12, BMS1P13, BMS1P21, BMS1P7, BORCS5, BPGM, BRAT1, BRD4, BRWD1, BTBD16, BTBD7, BTG1, BTNL10P,
BTRC, BZW2, C1GALT1, C1GALT1P2, C1QC, C1QTNF1, C1QTNF7, C2CD2, C2CD3, C3AR1, C3orf85, C7, C9, CA10, CAB39P1, CABLES1, CADM3, CALD1, CALHM3, CALM2P1, CALML3, CALU, CAMK2G, CAMKK2, CAMSAP2,
CANT1, CAP2, CAPN6, CAPN7, CAPZA3, CARD18, CASP10, CASP4, CAST, CAV1, CAV2, CBLL2, CBX1P2, CBY2, CCAR1, CCDC162P, CCDC179, CCDC186, CCDC33, CCDC47, CCDC68, CCDC69, CCM2L, CCN1, CCN2,
CCNL1, CCNT1, CCSAP, CD14, CD163, CD163L1, CD200, CD274, CD2AP, CD36, CD46, CD55, CD59, CD93, CD99L2, CDC42BPB, CDC42BPG, CDC42EP4, CDC42P2, CDC42P6, CDC50B, CDC50CP, CDC5L, CDH1, CDH5,
CDKN1C, CDKN2B, CDO1, CDON, CDS1, CDSN, CDYL, CDYL2, CEACAM20, CEACAMP1, CEBPA, CEBPB, CEBPD, CEMIP2, CEP170B, CEP350, CETP, CFAP144, CFB, CGA, CGB1, CGB3, CGB5, CGB7, CGNL1,
CHAT, CHD3, CHMP2B, CHODL, CHPF, CHSY1, CIAO2AP2, CIB4, CIC, CICP19, CICP22, CICP24, CICP26, CICP5, CICP6, CICP7, CILK1, CKMT1B, CKS1BP3, CKS1BP7, CLCA3P, CLCP1, CLDN1, CLDN16, CLDN34,
CLDN4, CLDN8, CLEC14A, CLEC19A, CLEC1A, CLEC3B, CLIC1P1, CLIC3, CLIC4, CLIC4P1, CLIC5, CLIP1, CLIP4, CLMN, CLPTM1, CLRN1, CLTB, CLTC, CMAHP, CMTM4, CMYA5, CNGA1, CNN3, CNOT1, CNOT12,
CNOT6, CNOT6L, CNOT6LP1, COBLL1, COL14A1, COL15A1, COL17A1, COL1A1, COL1A2, COL21A1, COL3A1, COL4A1, COL4A2, COL5A1, COL5A2, COL6A1, COL6A2, COL6A3, COLEC10, COPB1, COPG1, CORO6, COX4I2, COX6A1P3, COX7BP1,
COX7C, CPD, CPEB4, CPED1, CPM, CPXM2, CPZ, CR1, CREB3L2, CREB5, CREBBP, CREBRF, CRH, CRIM1, CRIPTOP6, CROCCP5, CRTC3, CRYAB, CRYBG2, CSAG1, CSAG2, CSAG3, CSF1R, CSF2RB, CSF3R,
CSGALNACT1, CSH1, CSH2, CSKMT, CSNK1A1P1, CSNK2A2, CSNK2A3, CSPG4, CSPG4P13, CSPG4P5, CSRP1, CST2, CST5, CST6, CT62, CTC1, CTDSP2, CTDSPL, CTNND1, CTSL, CTTNBP2NL, CUBNP3, CUL1P1, CUL3, CYB5R1,
CYBB, CYP11A1, CYP19A1, CYP2G1P, CYP2J2, CYP4F23P, CYP4Z2P, CYP51A1P3, CYP8B1, CYRIA, CYTH3, DAB2, DAB2IP, DACT2, DAG1, DAPK1, DCAF1, DCAF13P3, DCAF8, DCN, DCP2, DDB1, DDX39B, DDX43P1, DDX60,
DDX60L, DEFB109B, DEFB109D, DENND2B, DEPDC1B, DES, DGCR8, DGKK, DHH, DHX32, DIAPH1, DIAPH2, DICER1, DIO2, DIO3, DIP2B, DIP2C-AS1, DKC1, DLG5, DLK1, DLL4, DLX3, DLX4, DLX5, DLX6,
DNAH8, DNAJA1P5, DNAJB12, DNAJB5P1, DNAJB8, DNAJB9, DNAJC13, DNAJC5, DNAJC6, DNMBP, DOCK1, DOCK4, DOCK8, DOCK9, DPP4, DPP9, DPPA2, DPRX, DPT, DRC11L, DSC2, DSCR8, DSE, DSG1, DSG2,
DSP, DSPP, DTX4, DUSP1, DUSP16, DUSP4, DUSP9, DUXAP8, DVL3, DYNC1H1, DYNLL1P1, DYRK1A, DYSF, EBI3, ECEL1P2, ECM1, ECSCR, EDEM1, EDN1, EDNRB, EEF1A1P5, EFEMP1, EFHD1, EFR3A, EFS,
EGFL6, EGFLAM, EGFR, EIF1P4, EIF2AK2, EIF2AK3, EIF3A, EIF4A1, EIF4A2, EIF4BP3, EIF4BP5, EIF4G2, EIF4HP1, EIF5P1, ELF3, ELF4, ELOCP21, ELOVL2, EMG1, EML4, EMP2, ENDOU, ENG, ENO1P1, ENPEP,
ENPP2, ENPP7P14, ENPP7P3, ENPP7P7, ENPP7P9, EP300, EP400, EPAS1, EPB41L1, EPB41L3, EPG5, EPHA3, EPHB4, EPHB6, EPS8L1, EPS8L2, EPYC, ERAP1, ERBB2, ERBB3, ERG, ERHP1, ERMP1, ERRFI1, ERV3-1,
ERVFRD-1, ERVV-1, ERVV-2, ERVW-1, ESAM, ESRP1, ESRP2, ESRRAP2, ESRRG, ESYT2, ETDB, ETF1, ETV3, ETV5, EVA1A, EVI5, EVX1, EXOC2, EXOC5P1, EXOC6B, EXPH5, EXT2, EXTL1, EZR, F11R,
F13A1, F5, FABP4, FAM120A, FAM120AOS, FAM13A, FAM156A, FAM156B, FAM162B, FAM167A, FAM168B, FAM171B, FAM187B2P, FAM25BP, FAM25EP, FAM25G, FAM27D1, FAM86KP, FAM89A, FAM90A26, FAM91A1, FAM91A3P, FAP, FAR2P4, FASN,
FAT1, FAT2, FAT4, FBLN1, FBN1, FBN2, FBP2, FBRS, FBXL19, FBXO9, FBXW2, FCGBP, FCGR2A, FCGR2B, FCGR2C, FCGR3A, FDX1, FEM1AP4, FEM1B, FER1L4, FERMT2, FGA, FGD6, FGF10, FGG,
FGL1, FHDC1, FHIP1A, FHIP2A, FHIP2B, FHL1, FKBP4P1, FKBP4P6, FKBP9, FLNB, FLT1, FLT4, FLVCR2, FMNL1, FMNL2, FMR1, FN1, FNDC3A, FNDC3B, FOLR1, FOLR2, FOS, FOSB, FOSL2, FOXD4L4,
FOXF1, FOXJ3, FOXO4, FOXS1, FRAS1, FRG2KP, FRMD3, FRMD6, FRS2, FRZB, FSTL1, FSTL3, FTH1P2, FURIN, FUT8, FXYD3, FZD10, GAA, GAB1, GAB2, GABARAPL1, GABRE, GABRR1, GADD45G, GALNT1,
GAN, GANAB, GARIN4, GAS1, GASK1A, GATA2, GATA3, GATA4, GCM1, GCN1, GCNT1P3, GCOM1, GCSHP3, GDA, GDF15, GDF7, GDPD5, GFPT1, GH1, GIMAP6, GIMAP8, GJA1, GJA4, GJA5, GJB3,
GJB4, GJB5, GJB7, GKN1, GLDC, GLDCP1, GLDN, GLG1, GLI3, GLIS2, GLRX, GLUD1P6, GLULP3, GLYATL1P1, GM2A, GMCL2, GNAQP1, GNE, GNG11, GNG12, GNGT1, GNL3, GNPTAB, GNS, GOLGA4,
GOLGA5, GOLGA6C, GOLGA6L17P, GOLGA8DP, GOLGB1, GOLM2P1, GOLPH3, GORASP2, GPAA1P1, GPC3, GPR107, GPR143, GPR157, GPR158, GPR32, GPR34, GPR50, GPR78, GPR79P, GPR87, GPS2P2, GPX3, GRAMD1B, GRAMD2A, GRAMD2B,
GRAMD4P8, GRB7, GREM2, GRHL1, GRHL2, GRIFIN, GRIP1, GRK2, GRN, GSE1, GSTA3, GTF2IP1, GUCY1A2, GUCY1B2, GUCY2EP, GULP1, GXYLT1, GYPB, H1-12P, H2AC12, H2AC18, H2AC6, H2BC18, H2BC21, H2BC5,
H2BC6, H2BC7, H2BC8, H3-7, H3C10, H3C14, H3C15, H3C8, H3P12, H3P4, H4C14, H4C16, H4C5, H6PD, HAND2, HAPLN1, HBA1, HBA2, HBB, HBG1, HBG2, HCAR2, HCG22, HDAC1P1, HDAC5,
HECTD1, HEG1, HES1, HES2, HES7, HEXB, HEYL, HGF, HIC2, HIGD1B, HINT3, HIPK1, HIPK2, HIPK3, HLA-G, HMBOX1, HMCN1, HMGB3, HMGB3P1, HMGB3P14, HMGB3P6, HMGB4, HMGN1P2, HMGN2P15, HMGN2P20,
HMGN2P24, HMGN2P27, HMGN2P28, HMGN2P30, HMGN2P32, HMGN2P35, HMGN2P36, HMGN2P38, HMGN2P40, HMGN2P47, HMGN2P5, HMGXB3, HNRNPA1P18, HNRNPA1P22, HNRNPA1P30, HNRNPA1P33, HNRNPA1P45, HNRNPA1P57, HNRNPA1P71, HNRNPH1P2, HOPX, HOXA11, HOXA13, HPGD, HS3ST3A1,
HS3ST6, HSD11B1, HSD11B2, HSD17B1, HSD17B1P1, HSD17B2, HSD3B1, HSD3B2, HSD3BP2, HSD3BP3, HSD3BP4, HSD3BP5, HSPA2, HSPB8, HSPD1P11, HSPG2, HTR1B, HTR3E, HTRA1, HTT, HUWE1, HYOU1, IBSP, IDI2, IDO1,
IDSP1, IER2, IER5, IFFO2, IFITM4P, IFNK, IGDCC4, IGF1R, IGF2, IGF2BP3, IGF2R, IGFBP1, IGFBP3, IGFBP5, IGFL1P1, IGHA2, IGHE, IGHG1, IGIP, IGLVIVOR22-2, IGSF3, IGSF5, IL1R1, IL1RAP, IL1RAPL2,
IL22RA2, IL2RB, IL33, IL33R, IL36RN, IL6ST, IL6STP1, ILDR2, IMPA1P1, INHA, INHBA, INO80D, INPPL1, INS-IGF2, INSL4, INSR, IP6K1, IP6K3, IPO7, IPO7P1, IQGAP1, IQGAP2, IQSEC1, IRF5P1, IRF6,
IRS2, ISCA2P1, ISL1, ISM1, ISM2, ITGA1, ITGA5, ITGA6, ITGAV, ITGB1, ITGB1P1, ITGB3, ITGB4, ITGB5, ITGB6, ITGBL1, ITIH5, ITPKC, ITPRID2, ITPRIP, ITPRIPL2, JADE3, JAG1, JAK2, JCAD,
JPH2, JUP, KALRN, KANK4, KAZN, KCNJ2, KCNK4, KCNK5, KCNN4, KCNS2, KCTD12, KCTD14, KCTD3, KDELR2, KDM4E, KDM5C, KDM6A, KDM7A, KDR, KHNYN, KIAA0040, KIAA0232, KIAA0319L, KIAA1217, KIAA1549,
KIF13A, KIF21A, KIF2A, KIF5B, KIFC3, KIRREL1, KISS1, KL, KLF13, KLF14, KLF4, KLF5, KLHL5, KLK3, KMO, KMT2C, KMT2D, KRT1, KRT13, KRT14, KRT17, KRT18, KRT18P10, KRT18P11, KRT18P12,
KRT18P16, KRT18P20, KRT18P22, KRT18P29, KRT18P39, KRT18P60, KRT18P62, KRT18P68, KRT19, KRT223P, KRT23, KRT24, KRT4, KRT5, KRT6A, KRT6B, KRT7, KRT8, KRT80, KRT81, KRT84, KRT85, KRT86, KRT87P, KRT89P,
KRT8P18, KRT8P24, KRT8P25, KRT8P26, KRT8P3, KRT8P30, KRT8P37, KRT8P4, KRT8P45, KRT8P47, KRT8P48, KRT8P50, KYNU, LAD1, LAMA2, LAMA3, LAMA4, LAMA5, LAMB1, LAMB2, LAMB4, LAMC1, LAMC3, LAMP1, LAPTM4A,
LCMT1, LCOR, LDB2, LDC1P, LDHAL6FP, LEFTY2, LEMD1, LEP, LGALS14, LGALS9DP, LGMN, LGR4, LGR5, LHFPL2, LIFR, LILRP2, LIMCH1, LIMK2, LIMS4, LIN28B, LINC00328-2P, LIPG, LIPK, LITAF, LMCD1,
LMNA, LMO2, LMO7DN, LMOD1, LMOD2, LMTK2, LNPEP, LPIN2, LPL, LRATD2, LRCH1, LRCOL1, LRIG3, LRP1, LRP2, LRP6, LRRC1, LRRC32, LRRC8A, LTBP1, LTBP2, LTF, LTN1, LUM, LUZP1,
LVRN, LY6D, LY6G6C, LYPD3, LYPD6, LYPD8, LYPLA1P3, LYVE1, MACF1, MAFF, MAFK, MAGEA10, MAGEA11, MAGEA4, MAGEA8, MAGEA9B, MAN1A1, MAN1A2, MAN1C1, MAN2A1, MAN2A2, MAOA, MAP2K1P1, MAP2K4, MAP3K8,
MAP3K9, MAP4K3, MAPK13, MAPK4, MAPK9, MARCKS, MARK2, MAST2, MAST4, MATN2, MB21D2, MBL3P, MBNL2, MBNL3, MBTPS1, MBTPS2, MCAM, MCFD2, MCFD2P1, MCTP2, MED12, MED12L, MED13, MED13L, MED23,
MED28P7, MED28P8, MEOX2, MERTK, MEST, MET, METTL21AP1, MFAP3L, MFAP5, MFN2, MFSD2A, MGAT1, MGAT3, MGAT5, MICALL1, MICU3, MINDY2, MINK1, MIPEPP1, MKLN1, MKNK2, MKRN4P, MKRN5P, MLLT1, MMD,
MME, MMP11, MMP12, MMP14, MMP15, MMP20, MMRN1, MMRN2, MNMIP1, MNT, MOCS1, MORC3, MORC4, MOXD2P, MPEG1, MPRIP, MRC1, MRGPRF, MRPL35P2, MRPL35P3, MRPL50P2, MRPS31P2, MRPS6P2, MS4A15, MS4A4A,
MS4A6A, MSLN, MSMB, MSNP1, MSX2, MTATP8P1, MTCO1P1, MTCO1P14, MTCO1P15, MTCO1P27, MTCO3P15, MTCO3P22, MTCO3P29, MTCYBP19, MTMR1, MTMR10, MTMR3, MTMR4, MTND1P11, MTND1P36, MTND1P8, MTND2P13, MTND2P26, MTND3P23, MTND4P12,
MTND4P14, MTND5P16, MTND5P19, MTND5P26, MTND5P5, MTND5P8, MTND6P5, MTNR1B, MTRNR2L10, MTRNR2L3, MTRNR2L4, MTRNR2L5, MTRNR2L6, MTSS2, MTUS1, MUC15, MUC16, MUC22, MUCL3, MVB12B, MXRA5, MYCBP2, MYCL, MYH10, MYH11,
MYH6, MYH9, MYL6P1, MYL6P4, MYL9, MYLIP, MYLK, MYLKP1, MYO1C, MYO1D, MYO1E, MYO5B, MYO9A, MYOCD, MYOF, MYZAP, N4BP1, N4BP3, NAA11, NADK, NBEAP3, NBPF15, NBPF22P, NBPF4, NBPF5P,
NBPF6, NCKAP1, NCMAP, NDFIP2, NDNF, NDRG1, NDUFS7, NEB, NEBL, NECTIN1, NECTIN3, NECTIN4, NEDD9, NEK7, NEMF, NET1, NEURL1, NEURL1B, NF1, NF1P9, NFAT5, NFE2L3, NFRKB, NHLRC2, NHSL1,
NHSL3, NIBAN2, NID1, NID2, NIN, NIPAL1, NIPBL, NKD1, NLRP10, NME2P1, NOMO1, NOMO3, NOP56, NOP58, NOS3, NOTCH2, NOTCH3, NOTUM, NPC1, NPFFR2, NPM1P30, NPR1, NR2F1, NR2F2, NRBF2P4,
NRBP1, NRCAM, NRIP1, NRK, NRP1, NRSN1, NSD1, NSG1, NT5E, NUCB2, NUDT19P5, NUFIP2, NUP153, NUP160, NUP210P3, NUS1P1, NUTF2P2, NUTF2P7, ODF1, ODF4, OFD1P6Y, OGDH, OLAH, OLR1, OOSP1,
OPN3, OPRK1, OPTC, OR10AB1P, OR10D1P, OR10Y1P, OR1H1P, OR2A1, OR2A13P, OR2A14, OR2A4, OR2A42, OR2S1P, OR3A2, OR51B5, OR51E1, OR51K1P, OR52H2P, OR52N3P, OR52T1P, OR52V1P, OR56B4, OR5BA1P, OR5BK1P, OR5BT1P,
OR5E1P, OR6E1P, OR7E102P, OR7E117P, OR7E13P, OR7E140P, OR7E22P, OR7E28P, OR7E29P, OR7E36P, OR7E62P, OR7E91P, OR8B5P, OR8B7P, OR8G5, OR8R1P, OR8T1P, OSBP, OSBPL9P4, OSCP1, OSMR, OSTCP5, OTOGL, OTOR, OVCH2,
OVOL1, P2RY1, P2RY2, P4HB, PABPC4L, PADI1, PAFAH1B1, PAGE2, PAGE2B, PAGE4, PALLD, PALM2AKAP2, PALMD, PALS1, PAPPA, PAPPA2, PARD3, PARM1, PARP4P3, PCBP2P1, PCDH1, PCDH10, PCDH11X, PCDH12, PCDH18,
PCDHGB5, PCGF7P, PCNX3, PCOLCE2, PCTP, PDCD4, PDCL3P5, PDE3A, PDE4DIP, PDGFB, PDGFRA, PDGFRB, PDGFRL, PDIA3, PDIA3P1, PDK4, PDLIM5, PDXDC1, PDXK, PDZD2, PECAM1, PEG10, PEG3, PFN1P10, PFN1P11,
PFN1P3, PFN1P4, PGA5, PGAP3, PGBD4P3, PGF, PGM1, PGPEP1L, PGRMC2, PHACTR2, PHB2, PHF3, PHLDB2, PHYHIPL, PI15, PI4KA, PICALM, PIK3AP1, PIK3C2B, PIK3CB, PIM3, PINK1, PIP5K1A, PIP5K1B, PISD,
PITX2, PKD1L3, PKIB, PKP1, PKP2, PKP3, PLA2G2A, PLA2G2F, PLAC1, PLAU, PLCB1, PLCG2, PLCL2, PLCXD2, PLEC, PLEKHA6, PLEKHA7, PLEKHA8, PLEKHG3, PLEKHG6, PLEKHH1, PLEKHM2, PLGLA, PLIN2, PLLP,
PLPP3, PLTP, PLXNA1, PLXNA2, PLXNB2, PLXND1, POGLUT3, POLDIP3, POR, POSTN, POTEE, POTEF, POU2F3, PPARD, PPARG, PPATP1, PPBP, PPEF2, PPFIA1, PPFIBP1, PPIAP15, PPIAP28, PPP1R12B, PPP1R13L, PPP1R14C,
PPP1R15A, PPP1R15B, PPP1R2P1, PPP1R2P2, PPP1R2P6, PPP1R42, PPP4R2, PPP4R3A, PPY2P, PRAC2, PRDM6, PRDX1P1, PREX2, PRG2, PRKACG, PRKCZ, PRL, PRLR, PROK1, PROS2P, PROSER2, PRPF38AP1, PRPF38AP2, PRPF8, PRPH,
PRR13P1, PRRC2A, PRRC2B, PRRG1, PRSS12, PRSS22, PRSS29P, PRSS44P, PRSS54, PRSS8, PRTG, PSCA, PSD4, PSEN1, PSG1, PSG10P, PSG2, PSG3, PSG4, PSG5, PSG6, PSG7, PSG8, PSG9, PSKH1,
PSMB3P2, PSMC1P12, PSPC1P1, PSPC1P2, PTAR1, PTCHD3P3, PTEN, PTGFRN, PTK2, PTMAP4, PTMAP8, PTN, PTP4A1P6, PTPN14, PTPN21, PTPN3, PTPRB, PTPRF, PTPRG, PTPRJ, PTPRK, PTPRQ, PTPRU, PTTG1IP, PUDPP2,
PUM2, PURA, PURB, PWWP3B, PXDC1, QSOX1, R3HDM2P1, RAB11FIP5, RAB15, RAB1C, RAB25, RAB3B, RAB40AL, RAB5CP2, RAB6B, RAB6C, RABGGTB, RACK1, RAD17P2, RAD23B, RAD51AP1P1, RAD54L2, RAI14, RALGAPA2, RAMP2,
RAP1BP1, RAP1GAP, RAP1GAP2, RAPGEF1, RAPGEF2, RAPGEF5, RAPH1, RARB, RASA1, RASAL2, RASGRF2, RASL11B, RBBP4P2, RBBP6, RBBP7, RBM33, RBM43P1, RBM47, RBMS1, RBMS2, RBMX, RC3H2, RCN1, RCN1P1, RDH10,
RECQL5, RELL1, RETREG3, REXO1, RFESD, RFPL4B, RGL2, RGPD1, RGPD2, RGPD4, RGPD6, RGPD8, RHBDF1P1, RHOB, RHOBTB1, RHOBTB3, RHOD, RHOQP3, RHOT1P1, RHOU, RHOV, RHOXF1P1, RHOXF1P3, RIC1, RIMKLB,
RIMKLBP1, RIMS3, RNASE1, RNASE7, RNF103, RNF11, RNF17, RNF186, RNF213, RNF2P1, RNMT, RNY4P13, ROBO4, ROCK2, RPL12P20, RPL13, RPL13P4, RPL17, RPL17P19, RPL17P51, RPL21, RPL21P54, RPL23A, RPL23AP11, RPL23AP14,
RPL23AP16, RPL23AP21, RPL23AP23, RPL23AP40, RPL23AP45, RPL23AP47, RPL23AP51, RPL29P24, RPL3, RPL30P2, RPL32, RPL36AP6, RPL37AP1, RPL7A, RPL7P21, RPN2, RPS10P14, RPS10P3, RPS23P7, RPS23P8, RPS3AP24, RPS7P12, RPS7P5, RPSA, RPSAP20,
RPSAP43, RPSAP51, RRAD, RRAS2, RRBP1, RSL24D1P1, RSPO3, RSU1P3, RTL1, RTN3P1, RXRA, RYBP, S100A7, S100A8, S100A9, S100P, SAA2-SAA4, SACK1A, SACK1B, SACK1H, SAP30L, SAT1, SBF1, SBF2, SCAND3,
SCARB1, SCARB2, SCEL, SCIN, SCN7A, SCNN1B, SCUBE2, SCYL1, SDC1, SDCBPP3, SDHCP2, SDR42E2, SEC16A, SEC24A, SEC31A, SEC61A1, SECISBP2L, SEL1L, SELENOP, SEMA3B, SEMA3F, SEMA3G, SEMA6A, SEMA6D, SEMA7A,
SEPTIN10, SEPTIN10P1, SEPTIN14P4, SEPTIN7P6, SERBP1P1, SERINC5, SERPINB2, SERPINE1, SERPINE2, SERPINH1, SERTAD4, SERTAD4BP, SERTM2, SESN1, SESN3, SETP2, SETP5, SGK1, SGMS1, SGMS2, SGPP1, SH2D4A, SH2D5, SH3BP4, SH3D19,
SH3GLB2, SH3PXD2A, SH3TC2, SHANK1, SHANK2, SHROOM2, SIAE, SIAH1, SIAH2, SIGLEC1, SIGLEC6, SIK3, SIN3B, SKIL, SLC12A4, SLC13A4, SLC16A4, SLC17A4, SLC17A5, SLC19A3, SLC20A1, SLC22A11, SLC22A3, SLC23A1, SLC25A2,
SLC25A24, SLC25A24P1, SLC25A24P2, SLC25A52, SLC26A2, SLC26A7, SLC27A6, SLC2A1, SLC2A11, SLC2A3P1, SLC30A2, SLC35E1, SLC38A1, SLC38A2, SLC39A1, SLC39A6, SLC39A7, SLC39A8, SLC40A1, SLC41A2, SLC43A2, SLC44A1, SLC44A2, SLC45A4, SLC49A4,
SLC4A1APP1, SLC4A2, SLC5A3, SLC5A6, SLC60A2, SLC6A2, SLC6A21P, SLC7A1, SLC7A2, SLC7A4, SLC7A5, SLC7A8, SLC9A1, SLC9A9, SLCO2A1, SLCO2B1, SLCO6A1, SLK, SMAD4, SMAD6, SMG5, SMIM2, SMIM23, SMIM43, SMIM5,
SMNDC1, SMOC2, SMPDL3A, SMS, SMURF1, SNAP23, SNRNP200, SNX18P10, SNX18P1Y, SNX18P2, SNX18P25, SNX18P26, SNX18P4, SNX18P8, SNX19, SNX25P1, SNX9, SOD3, SORBS1, SORBS2, SORT1, SOS2, SOX14, SOX17, SP1,
SP6, SPARC, SPARCL1, SPATA31F2P, SPDYE7P, SPECC1L, SPEN, SPESP1, SPIN1, SPINK7, SPINT1, SPIRE2, SPP1, SPPL2A, SPPL2B, SPRR3, SPRY4, SPTA1, SPTLC1P1, SPTLC3, SQSTM1, SRCAP, SRD5A2, SRGAP2D, SRP72P2,
SRSF5, ST13P10, ST13P11, ST13P18, ST13P3, ST13P4, ST3GAL1, ST3GAL4, ST3GAL6, STAB1, STARD13, STAT5B, STAU1, STEAP4, STIP1P3, STK17A, STK24, STK26, STK3, STK35, STK40, STOM, STON1-GTF2A1L, STON2, STRA6,
STRA8, STS, STT3B, SUCLG2P2, SUMO1P4, SUMO2P1, SURF4, SVEP1, SYDE1, SYF2P2, SYMPK, SYNE2, SYNE3, SYNJ1, SYNPO, SYNPO2, SYT14P1, SYT7, TAB3, TAC3, TACC2, TACSTD2, TAF15, TAF1D, TANC2,
TAOK1, TARDBP, TAS2R13, TAS2R3, TAS2R38, TAS2R39, TAS2R40, TAS2R60, TAX1BP1, TBC1D1, TBC1D14, TBC1D28, TBC1D2B, TBC1D8, TBCAP1, TBX18, TBX2, TBX20, TBX3, TBX4, TBX5, TC2N, TCAF1P1, TCAM1P, TCF21,
TCHH, TCIM, TCL1B, TDRP, TEAD1, TEAD3, TECRP2, TEK, TENM3, TENT5A, TET3, TFAMP1, TFAP2A, TFAP2C, TFCP2L1, TFPI, TFPI2, TFRC, TGFB1, TGFB3, TGFBI, TGFBR1, TGFBR3, TGIF1P1, TGM2,
TH, THAP12P2, THAP12P5, THBD, THBS1, THNSL2, THSD4, THSD7A, TIGD2, TIMP2, TIMP3, TINAGL1, TINCR, TJP1, TLE2, TLE3, TLK1P1, TLL1, TLN1, TLR3, TM2D1, TM4SF1, TM9SF2, TM9SF3, TMC5,
TMED10P2, TMED2, TMED7, TMEM100, TMEM107, TMEM131, TMEM139, TMEM184B, TMEM229B, TMEM247, TMEM31, TMEM40, TMEM54, TMEM87B, TMEM94, TMEM9B, TMF1, TMPRSS11F, TMPRSS13, TNFAIP1, TNFAIP8, TNFRSF10D, TNKS2, TNPO1, TNS1,
TNS3, TNS4, TNXA, TNXB, TOP1, TOP2B, TOR1AIP2, TP53TG3, TP53TG3B, TP53TG3C, TP53TG3D, TP53TG3E, TP53TG3F, TP63, TPCN1, TPM3P1, TPM4, TPPP2, TPPP3, TPRXL, TPSP2, TPT1P1, TPT1P3, TPTE, TPTE2,
TPTE2P3, TPTE2P4, TRAF3, TRAJ53, TRAK2, TRAM2, TRAPPC10, TREML2, TRIM25, TRIM26BP, TRIM29, TRIM40, TRIM56, TRIM64, TRIM64B, TRIO, TRIP11, TRIP12, TRMT44, TRMT9B, TRPC5OS, TRPC6, TRPV6, TRRAP, TSPAN9,
TSSK1B, TSSK2, TTC4P1, TTC7B, TUBA3C, TUBA3E, TUBA3GP, TUBAL3, TUBB4AP1, TUBB8P11, TUBB8P6, TULP4, TUSC3, TWIST1, TXK, TXNDC16, UBA2, UBA5, UBAP2, UBAP2L, UBE2A, UBE2D3P1, UBE2L2, UBE2Q2P16, UBE2Q2P6,
UBE2U, UBE4B, UBN1, UBQLN4P1, UBR2, UBR4, UBR5, UBXN7, UCK2, UGGT1, UGT2B28, UHMK1, UHRF2P1, ULK1, UNC13D, UOX, USF1P1, USP27X, USP31, USP34, USP43, USP9X, UTRN, VAPB, VASN,
VAV3, VCAM1, VCAN, VDAC2P3, VENTXP6, VEZF1P1, VGLL1, VGLL3, VMP1, VN1R20P, VPS13D, VSIG4, VSIR, VSTM5, VTI1BP1, VWF, VWFP1, WBP1, WBP1L, WDFY3, WDR37, WDR74, WEE1, WFIKKN2, WFS1,
WHR1B, WIZP1, WNK1, WNK2, WNT2, WNT3A, WNT5A, WNT7A, WWC1, WWC3, WWP2, WWTR1, XAGE2, XCR1, XG, XKRX, XPO6, XPO7, XRCC6P5, XRN1, XYLT1, YAP1, YKT6, YPEL2, YWHABP1,
ZBED6, ZBTB10, ZBTB21, ZBTB34, ZBTB38, ZBTB46, ZBTB7B, ZC3H11A, ZDBF2, ZDHHC1, ZDHHC20P4, ZEB2P1, ZFAND2B, ZFAT, ZFX, ZIM2, ZMYM2, ZNF117, ZNF217, ZNF292, ZNF354B, ZNF451, ZNF460, ZNF468, ZNF507,
ZNF512B, ZNF518B, ZNF546, ZNF638, ZNF697, ZNF702P, ZNF703, ZNF705A, ZNF750, ZNF75A, ZNF816-ZNF321P, ZNRF2P2, ZP3RP, ZSCAN4, ZZEF1
